Organism: Homo sapiens
Source: ChEA3 tissue library, prostate
Content: genes co-expressed with the factor in samples of this tissue

Co-expressed genes (300):
DUSP9, TAFA4, ZNF511, SLC25A10, F12, FADS2, ETV2, DDT, AP1S1, ISOC2, PODXL2, SMIM45, YIF1B, FZD9, RFC3, SLC39A8, GTF3A, CCDC177, UQCRFS1, CHCHD10, ARHGEF26, RPL22L1, ANTKMT, HBQ1, GAMT,
MRPL57, MMP15, WNT10B, SMKR1, SYCE2, ALDH1B1, RUVBL1, DLAT, IFNL3P1, DLL3, MTCH2, NEIL2, GSC, COL26A1, NUDT8, SLC25A11, AIMP2, C1QBP, REPIN1, SHMT1, CMBL, MAGEA1, ALOX15, ZAR1L, RPA1,
SFXN1, FOXRED2, PIGW, MRPL3, SLC43A1, ADCK2, CSAG1, TTLL12, RCC1, FUOM, COX5A, HNRNPF, PYCR1, GRIN2C, HMBS, ZNF232, PRPS1, AIF1L, ZP3, PRDM12, NDUFB10, RDM1, LYSMD2, MAGEA6, LRFN2,
ABCC6P2, JPT1, TUBA3E, IL17D, SACK1D, KLRG2, TOMM22, RNASEH2A, RMI1, TMEM106C, COPS3, WRAP53, KLK15, CLDND2, TMEM97, MAGEA3, LHX2, MPC2, GALR2, WNT8B, GINS1, FAM174C, AP002414.1, SLC39A3, GSR,
HTR3A, MDH2, ABCB6, OIP5, GAL, YARS2, PAGE1, MAGEA2, MRPL37, MCAT, EPOP, ZBTB42, MRPS12, MRPL40, OXLD1, FAM81A, MIEF1, ERVMER34-1, PCCB, PDX1, CCNB1, EFNA2, EIF3K, NDUFB4, SKA3,
ALDH18A1, MLX, MAGEA12, RMDN3, MPDU1, EN2, GCAT, USP2, FARSA, CBX3, PTGFR, RTN4RL2, PDXP, DDX28, STXBP5L, NT5C3B, YWHAE, MAJIN, NXF2B, ELAVL1, ECHS1, RP5-1028K7.3, SLC7A1, POLRMTP1, PIERCE1,
NDUFS3, IMP3, SPG21, YDJC, ACY1, NUDT19, PBK, RP11-697E2.12, PRMT6, DOLK, MRPL12, SMG8, ATP5F1C, TLE6, RCC1L, ATP5F1B, POMP, UMPS, AFG3L2, MRPL17, QRICH2, H2AZ1, EIF4A1, MRPL45, P3H4,
FRAT2, TMX2, HNRNPL, CDK5, CYREN, SEPHS1, CKMT1B, POLD2, MRM3, AADAT, LMNB1, MTMR6, GPI, RP11-146E13.5, BHLHA15, SLC25A15, YWHAG, RSPH14, KLHL35, RP4-604G5.3, PNMA3, UBE2T, TP53, MARS2, NUP88,
UBE3C, TLCD1, CENPM, CBX2, LSM4, SDHD, PIK3R4, CLPP, PDSS1, EMC6, MAGEF1, PRSS36, MBLAC2, BRME1, COA4, TAF5, BLMH, GOT1, EID1, HDHD5, IGHV1OR15-6, STK32C, NSMCE3, CNOT7, TUBG1,
CDK1, ALKBH2, CCNB2, REEP4, POLE3, ABCD1, HASPIN, CKS2, SAPCD2, PNPO, MEPCE, MPP2, DSCC1, NDUFAB1, PRKACB, DEGS1, MRPL16, ZIC5, ATP5MF-PTCD1, EIF4H, MRPL51, GAS2L1, PNMA6A, FOXRED1, PIERCE2,
IGHV3-38, MRS2, CYB561, NUDT16L2P, PRELID1, DHFR, NCBP2AS2, UBL4A, DLD, B3GLCT, MRPL15, SDHAF3, HPR, ACOT2, IMPDH1, TBL2, PCYT2, SLC25A5, DNMT3B, RPN1, AC243734.1, FOXM1, EEFSEC, MRPL47, MRPL58,
XPOT, TUBB8B, CKMT1A, DBF4, SLC25A33, ABCA17P, SLC27A2, SMARCD2, RP11-467L19.11, ACAD9, CCDC117, E2F3, CBX8, PRR7, HINT2, RP11-178C3.1, ARHGAP19, CSAG4, NLRP2, POP4, GCSHP5, ELL3, PTGES3, PEX5, FAM86JP

Transcription factor: MESP2 (mesoderm posterior bHLH transcription factor 2)
